cornification
Homo sapiens, Harmonizome dataset GO Biological Process Annotations 2015

A type of programmed cell death that occurs in the epidermis, morphologically and biochemically distinct from apoptosis. It leads to the formation of corneocytes, i.e. dead keratinocytes containing an amalgam of specific proteins (e.g., keratin, loricrin, SPR and involucrin) and lipids (e.g., fatty acids and ceramides), which are necessary for the function of the cornified skin layer (mechanical resistance, elasticity, water repellence and structural stability). (Gene Ontology, GO_0070268)

Link: http://amigo.geneontology.org/amigo/term/GO:0070268
Set type: biological process

Genes (3):
CASP14, CYP26B1, TMEM79
